normal poly(A) RNA binding
Schizosaccharomyces pombe, PomBase single-locus phenotype annotations

A molecular function phenotype in which an interaction between a protein and polyadenylated RNA (poly(A) RNA) is normal (i.e. indistinguishable from wild type). One of the relevant gene products may be encoded by the mutated gene, or both the RNA and protein may be encoded by genes other than the mutated one.

Identifier: FYPO:0006126
Synonyms: normal polyA RNA binding; normal polyadenylated RNA binding; normal protein-poly(A) RNA interaction
Parent terms: is a normal protein-RNA interaction

Genes whose perturbation gives this phenotype (1):
- rmt1 (protein arginine N-methyltransferase Rmt1): rmt1delta (deletion, gel electrophoresis) PMID:17213188
